Organism: Homo sapiens
Source: ScType database
Tissue: Kidney

Expressed markers (13):
- AP1S3 (adaptor related protein complex 1 subunit sigma 3)
- ATP6V1B1 (ATPase H+ transporting V1 subunit B1)
- ATP6V1G3 (ATPase H+ transporting V1 subunit G3)
- AVPR1A (arginine vasopressin receptor 1A)
- CA2 (carbonic anhydrase 2)
- FOXI1 (forkhead box I1)
- FXYD2 (FXYD domain containing ion transport regulator 2)
- INSRR (insulin receptor related receptor)
- NR1I4 (nuclear receptor subfamily 1 group I member 4)
- OXGR1 (oxoglutarate receptor 1)
- RHCG (Rh family C glycoprotein)
- SLC26A4 (solute carrier family 26 member 4)
- TMEM213 (transmembrane protein 213)

Cell type: β-intercalated cells (Collecting duct system), Kidney
